Disease: Uncinate Epilepsy
Species: Homo sapiens
Database: DisGeNET, all sources
UMLS: C0014558
Class: Disease or Syndrome

Score 0.3 or more (23):
BDKRB1, BDKRB2, CNR1, GRM1, GRM2, GRM3, GRM4, GRM5, KCNC4, KDR, MT-CO3, NPY, NPY2R, P2RX4, P2RX7, SLC1A1, SLC12A2, TEK, VDR, VEGFA, TRPV1, SLIT2, SLC12A5
